Organism: Homo sapiens
Source: Human Protein Atlas

Genes (1277):
GALK2, SLC4A1AP, ZC3H6, YRDC, BTF3L4, IFT46, DHX9, MGAT2, VCPIP1, CRAMP1, FBXL5, ZNF805, SLC4A8, ERLEC1, NCAPH, FAM169A, MTOR, FNIP1, KDM2A, HNRNPF, ERH, EXO1, POU4F1, PNMA5, HYOU1,
NUP153, PITHD1, MSH6, ACAN, ASH1L, NAT10, PRPF18, SETD2, CCNYL1, DTD1, BARD1, TP53BP1, FUT8, KLHL8, BLTP3A, FHIP1A, RFWD3, CDK12, DDX1, HSPA13, BRPF1, WDR70, UNC119B, TRIP13, ASXL2,
GET1, POP1, PRMT5, LYST, SKA1, SPO11, TPR, BRD10, RBM14, CRYBG3, ASZ1, MACO1, APC, SLC25A17, MAPDA, SPAST, ARHGAP30, RINT1, COP1, CCDC144A, UBE2O, FANCA, GINS2, SYCP3, BRCA1,
TCF20, AZIN1, ILF2, TBC1D31, STRN3, RNF34, LTV1, CSE1L, ZMYM2, TNPO3, TMCO1, FAM135A, PSME3, SRP54, UTP6, STEAP1, BRD1, ARFGEF2, UAP1, SLBP, ERLIN2, NIPBL, XPO5, C18orf63, PIK3R4,
ATRNL1, RAMAC, URB2, DCAF8L1, UIMC1, EN2, GTPBP4, PSMD12, MYCBP2, TTC27, USF3, SMG6, CUL4A, COPB1, PRIM2, BUB1B, MLLT10, TRIP12, PIWIL2, PRR23C, TRMT1L, PIBF1, KAT5, PCNX3, CDK1,
ANKRD30A, USP6, RARS2, PCSK7, TRMT10C, SLC16A10, PALB2, BPGM, FARSB, INTS14, TOGARAM1, PCNX4, WNK1, ZNF507, CBX1, TSR1, MTMR6, TFDP1, RBL1, RAD18, WDR41, SACK1D, ABRAXAS1, TSPYL6, ZNF319,
SETX, TEX11, DGCR8, WEE1, SCAF4, ABL2, PRMT9, PSMD2, ERBB3, CT47C1, AP1B1, GAPVD1, XRN2, ZSWIM6, CEP78, TSG101, ARPC1A, ETV3, UHRF2, THADA, CCNB1, ZNF681, METTL25, CLSPN, PSIP1,
GTF2A1, NCAPG2, GLG1, RFC4, RBBP8, RAD51AP2, DCAF13, TRAPPC10, VIRMA, HACL1, ATXN1L, TOMM70, MRPL3, SNAPC1, KIF23, HSP90AA1, PCGF6, TERB1, PAXIP1, CABIN1, HNRNPM, FANCD2, RAB3GAP1, USO1, METAP2,
TMBIM6, MSL2, RMI1, SPC25, SMC4, TSPYL5, ABCE1, TKTL1, GART, AKAP11, AK7, GTF2H2C, SAE1, TRAFD1, EXOC2, ZNF92, DCLRE1A, SIRT1, ZNF609, GDE1, AAR2, CCAR2, ANKHD1, TEX14, PIP5K1A,
AIDA, PAX6, DPF2, RIC8A, NOC2L, FAM114A2, FASTKD2, TNPO2, HNRNPL, RRM1, EFTUD2, PDCD7, DNMT1, TAF1A, CEP72, SRFBP1, MYEF2, SUGP2, ATRN, PRIM1, MAZ, TAF1B, LAPTM4A, CDC6, PEX11B,
USP19, PPP4R4, CENPA, KHDRBS1, TDRD15, PEX1, ANLN, HNRNPUL1, DNTTIP2, SPG11, MAGEA10, ARID4B, PTBP2, ZNF264, RBM26, PRPSAP2, DNAJA2, CDCA4, SMARCC2, GPAT2, N4BP2, CCDC15, ASB7, ASF1B, NUDT21,
ZFP1, BBS4, CNMD, PIWIL3, PRKAB1, ZNF729, ZCWPW1, ZGRF1, PGAM5, MATCAP2, WDR12, KIF14, ERCC6, SMCR8, PSD2, SETDB1, RAB28, FBXO47, RFK, WASF2, COPG2, MAGEB6, SUPT20H, DNA2, WDCP,
RAPH1, TMEM107, RCC2, UBE4A, RPA2, WAC, MAGEA8, CENPK, ARID1A, POT1, NF1, MYT1L, SAXO6, FARP2, MRPL13, RBM46, UBR5, RNFT1, BMAL2, ABCF1, LPCAT3, BAZ2A, MAP7D2, CKAP2L, MSH3,
ZIC5, PPID, ASCC3, COG6, SEC23B, UBA2, TEX10, VPS13A, YTHDC2, IPO11, MORC1, COCH, SYCP2, CAAP1, ZNF280C, SYCP1, HFM1, SRCAP, SYNJ1, SURF4, CLDN18, ZBTB35, KMT2B, TDRD9, RUVBL1,
JADE3, TM2D1, LBR, CTR9, PSMD14, BUB3, PTPRF, NAA35, SPEN, PIWIL1, JKAMP, PIKFYVE, POLD1, SRR, NAA15, FOCAD, KBTBD4, ORC6, AATF, IPMK, FAM217B, NUP58, TCF24, XRN1, POLR2B,
RBMXL3, GABRB3, MIOS, FIP1L1, ATP5F1B, DMXL2, CENPN, ELAVL1, SPRTN, SLF1, CSTF3, UBR1, PTP4A2, RBBP4, ADSL, RFC2, RPP40, CENPL, SMG8, NOMO3, GAS2L3, ZRANB3, RGP1, TOPAZ1, EWSR1,
CBX3, HAUS2, TSN, ZSCAN25, DCLRE1B, PRDM9, TAF5, DLAT, APEH, KNL1, PIGT, NCOA6, C5orf34, KDM5B, MAP9, CCNK, ALG10, PDE3B, CASP2, PIGP, ATP6V1B2, ERCC6L, RNF212B, NUP107, TEX13D,
PDIK1L, ICAM5, KRIT1, COQ7, ZNF800, BRCA2, LCORL, BTBD7, QRICH1, TDRD12, KDM1A, PRORP, HSPA4, FBXW7, PSPC1, DHX36, TOP3A, CHAF1A, PAPOLG, HBS1L, NPM1, ZNF608, IPO9, DSN1, MYBL1,
CEP85, SSX3, ZBED4, TRIM60, ZDHHC13, GPATCH11, RIOK1, SUN1, AQR, NEK1, GSPT1, MRFAP1, ZFR, HSPA14, CES2, ZNF492, UBXN7, SECISBP2, TDRD6, ZFYVE9, PI4KA, MCM10, DIXDC1, DRC11, TENM3,
CDC5L, DPEP3, STIL, CKS2, CEP97, MEN1, ARIH2, GOPC, PHLPP2, PHTF2, ZNF541, KLHL12, SIRAL1, IPPK, PPP4C, ACTR3B, MCMDC2, TEX101, DSCAM, DYNC1I2, ZNF99, HECTD4, MAP3K3, SPECC1L, OTULINL,
TMPO, TUBGCP3, WDR48, LMAN2, NUFIP1, DNAJC14, TRIM6, TIGAR, YEATS4, ZMYM5, EXD2, SHE, ZBTB44, PTGES3, LRP12, IWS1, FBXO45, REDIC1, TOX4, LIN52, VPS13D, ZNF624, FNDC3A, HDAC2, PRPF8,
WDR76, CAB39, RAN, DCAF12, G3BP2, KIF20B, ZNF217, ZNF287, ATAD5, RFC3, UTP18, DNAAF9, UPF1, ONECUT2, SMARCD1, VPS33A, PHF3, NFXL1, TBCEL, DHFR, RANBP2, KIFC1, KIF20A, ZNF808, ASCC1,
BBS7, FABP5, NOC3L, KIF5B, PNLDC1, IFT81, GTF3C3, RGS7, USP26, NDC1, ZNF318, NAE1, FBXO3, WDR77, CDC73, FAM234B, DARS2, TMEM209, HSPA2, SUPT16H, TTI1, ERI2, DEPDC1B, COPS3, CLDN10,
TIMM22, EYA3, SASS6, TEX12, SSU72L6, CNOT11, FAM9B, ZNF324B, ZCCHC14, PARPBP, RTN3, ADNP2, AP3M2, AZI2, FEN1, CSRNP2, RNGTT, C2CD5, ESCO1, DSTYK, PWP1, SNW1, BEND2, EPN2, TRIM32,
UBAP2L, ZNF367, MIS18A, PAFAH2, XPO7, CTCFL, SDAD1, CDCA8, RNF169, SNRNP200, ANAPC1, WDR35, BRD7, PRR20G, RBM44, CEP120, RPAP1, RMI2, UPF2, SAP30, SMCHD1, PACC1, FNIP2, NFRKB, CCDC73,
MTBP, NSMCE3, PSMC3IP, ACLY, TRUB1, TTF2, POLR2A, USP34, MARS1, DDX43, RNF4, ZNF778, GINS4, PEX12, GOLGA7, RIOK2, PCNX1, RLF, CHRNA5, LAMP1, MAGEB17, EEA1, UBE2G1, TRAPPC8, PLAA,
ASTN1, CASC3, TBK1, UNC50, PIK3CG, SSH2, FANCI, SHPRH, PPP4R3A, NUP37, MAGEA11, MAP10, RASAL2, FAM9C, NSD2, CHD8, SUGT1, SLC12A6, MSANTD7, HORMAD1, CASP8AP2, PAN2, NEIL3, CHEK1, FAF2,
IGF2BP1, RFXAP, ENTPD5, RSPRY1, MED4, DLGAP5, UBN1, RAD54L2, ATAD2, SCML2, C17orf75, FAM193A, PPP4R3C, RUNDC1, INTS2, KLHL20, WDHD1, CDKAL1, PEX3, EP400, RUNDC3B, MCM6, WBP11, COG2, RRM2,
NCBP1, LIG3, GPR63, MCM7, URI1, RTL6, YLPM1, MLH3, PITPNA, UBAC2, MYADM, DHX16, ZNF592, DGKD, TCTN3, DOP1B, PRKD3, PLK2, PRC1, PARG, SSRP1, ZNF281, MDC1, HAUS8, SAFB,
SMARCB1, FANCE, NBPF1, RALGAPB, MCM4, CCNE2, TEX13C, ACTL6A, CAMSAP1, TRMT10A, CAPRIN1, STAG3, CCDC172, ZNF687, FBXO11, PPARG, SMARCC1, ATF7IP, NCSTN, DHX40, MORF4L1, SUMO3, SUPV3L1, TVP23B, SLC30A4,
HSF2, GIN1, CKAP5, ANKIB1, RSBN1, SNRPD1, WDR73, SRBD1, TMCC1, SEC61A2, MAPK7, KLHL18, PIGO, DDIAS, GOLGA1, DNAJB11, TARS1, FIRRM, TASOR, NXPE3, MIA3, DMRTC2, MAGEA1, CNOT1, MAP4K3,
ABHD5, TTF1, ICE1, ANKRD62, NPAP1, ARFGEF1, GJC1, OTUD6A, SF3A3, CDC27, OXCT1, WDR19, CHUK, MADD, CREBBP, ZCCHC10, BRAF, MELK, PRTG, ZNF267, ABCF2, RADX, BTBD18, ACBD5, RB1CC1,
PRR23B, DNAJC16, FERRY3, ARL6IP1, CENPE, RHNO1, CCP110, CDK8, VPS13B, ZNF257, DDX10, KIF3A, YWHAQ, MAP1LC3B, ZC3H15, TPX2, SYDE2, PLEKHG4, PRSS21, GALC, PCNA, CHN1, NDUFB5, VCP, PNMA8A,
SOS2, EPB41L5, INTS8, BRME1, TICRR, ZNF28, PLD6, HMCES, KCTD18, DMRTB1, SLMAP, YWHAE, PIGN, OTULIN, CENPC, CTSL, URB1, PIGH, ERCC3, PRDM4, ERBIN, DDX23, PLEKHA5, NUDCD1, TMEM170B,
BTBD1, H2AZ1, NR6A1, MARCHF7, MGME1, HENMT1, VPS50, UBE3C, SMC2, DNM1L, MED1, RNF17, USP1, HERC5, SLC35D1, TNRC6C, KIF4A, BPNT1, TXNRD3, POLD3, SLC25A31, TUBGCP5, POLA2, PCDHAC1, NOP9,
TCTN1, PTPN13, KIF11, AEN, AGGF1, OCA2, SPRING1, SHOC2, SDR42E1, XRCC6, AGPS, TSTD2, USP8, HIF1AN, LRBA, NCAPG, SCAPER, SP4, SCRN3, PAIP1, ABITRAM, DNAJB6, JMJD1C, TPTE, YTHDC1,
RAB11A, ASPM, DLGAP1, CALM2, FANCL, HSPA5, NUP188, RNF14, KBTBD8, CPSF2, PCNT, THNSL1, MCM3AP, CCDC14, HSPH1, MIB1, XK, XRCC5, BLM, HELLS, PFKM, ANKRD26, TOP2A, FBXO38, SQLE,
SNRNP40, WWC2, QSER1, CANX, BLTP3B, KIFAP3, NSFL1C, RNF10, DCAF7, HACD3, HAT1, SMC1B, ZNF722, PASK, HMGB2, EDC4, AGO4, HAUS1, WAPL, DIS3, WDR3, EMC2, RAD54L, NCAPD2, MCM2,
PNO1, EPRS1, AKAP10, NUP210, SHCBP1, DAZL, ZYG11A, GABPB2, TASOR2, DDOST, PDS5B, RNF40, EXOC5, SBNO1, RPRD1B, ENTHD1, HDGFL3, CBL, SIN3A, CLPTM1L, TRMT61B, CIC, WDR47, EML5, NEK4,
GTF3C1, NUDT3, SMC3, PARP12, ELOVL4, MAGEB6B, UTP11, KDM5A, DENND5B, MICU2, SNX14, LDHAL6B, GPBP1L1, NEU3, TUT4, NOMO1, XPO4, INCENP, NSD1, LOC122526780, KIF22, DHX8, SLC24A1, CHGB, RMC1,
POLR1A, PSMD1, CCT5, GFPT1, CCT3, SLC25A15, MRPS16, RAB8A, TLX2, ZW10, RCN2, ELOA, ZNF93, EMSY, PDCD10, ESF1, SPATS2, HELQ, TTC5, TCTN2, RBPJ, KPNB1, INPP5F, CKAP2, ZKSCAN2,
ZCCHC7, KDM7A, EI24, TCP1, ZNF764, KHSRP, TMEM17, ARHGAP11A, FBXO30, RNF216, PDHB, PPME1, DSG2, SKA3, LEO1, RPN1, PHF5A, FAM9A, STXBP6, ZSCAN20, PRPF40B, ZNF136, CDCA7, MSH2, PGM2L1,
RPN2, CSTF2T, ORC5, GTF3C4, CCT4, C1orf146, AP1G1, NASP, RNF182, MAJIN, TBCCD1, CLOCK, DIS3L, SPDL1, HOXC11, MTMR9, TEX15, RBL2, PPFIA1, CEBPZ, EIF5, SGO1, NUDC, ERLIN1, SCG3,
POLE2, TCL1A, RAD1, ZNF407, PPP1R8, JPT2, ALKBH5, MTREX, SCMH1, STK31, GTSE1, MRTFB, SUZ12, ARID3B, ARHGAP19, AMFR, MSL1, CNNM3, TPST1, BMP2K, MCM5, POLR3B, UGT8, RACGAP1, ORC3,
IKZF4, CPSF7, RAD17, TMEM128, MBTD1, BUB1, PRR23A, CDC7, C14orf39, LCMT2, CHIC2, DHX29, BLTP2, ARFGAP3, DOCK7, EIF2S1, NBAS, GMEB1, GPN3, NPAT, CRNKL1, MTA3, PIP4K2C, TDRD5, EIF1B,
PSMA8, CENPO, ARHGAP5, NEMP1, CHRAC1, LMBRD2, NSF, FBXO8, TNPO1, DENND2C, SMURF1, MEIOB, ELOVL2, DYNC1LI1, CENPH, ECT2, CCNB3, TM9SF2, BECN1, EPS15, HORMAD2, GTF2E1, HEATR1, EPB41, SATB2,
CBX5, IQCB1, ZBTB39, NUP93, DCAF4L2, CYLD, RAD9B, MSH4, RBM27, ACTR3, CSNK2A1, ANKRD31, PIK3CB, LSM11, MTX2, KCNA3, TRMT6, IMPA1, SCAF8, FXR2, RNF6, PRKDC, FBXL18, DYNC2H1, JMY,
NPHP4, RTCB, TFIP11, MARS2, LIN9, EFR3A, DNAAF2, FMR1NB, USP47, CT55, CCDC152, UBE2Q2, MAD2L1, DSP, DMC1, ATP2A2, NCAN, STK17B, S100PBP, SIPA1L1, ECPAS, HACE1, IQGAP3, LEMD3, MALT1,
PTGR2, HAUS6, CIP2A, GALNT12, DNAJA1, XKR9, MLH1, MCM8, ZNF627, FRS3, AAGAB, TDRD1, MAGEB10, RMDN3, M1AP, PRPF40A, SSX1, NOMO2, TRIP11, CNOT6, SNX30, RIMS1, SENP1, SNRPB2, MGA,
NLRP14, ZMYM1, KLHDC2, EIF3J, KAT7, EIF1AD, UHRF1, NKAPD1, GSK3A, MED31, SFR1, CNNM2, CRY1, ATR, TBC1D14, TULP4, VRK1, MEIOC, CCDC97, KIF5A, C4orf46, CYTH3, DZIP3, ZNF98, ATP9B,
SPAG9, PPP6C, HNRNPU, SGO2, SLC27A2, NDST2, TATDN3, SERINC3, ART3, SEC16A, AK9, CCT2, SPINT2, PTPRA, PDPK1, CPLANE1, MEIOSIN, GBF1, KNTC1, UBLCP1, VPS37A, NCOA5, ESCO2, SENP3, PIK3R3,
UBE3A, C5orf47

Gene class: Testis - Spermatocytes (cell type enriched in tissue)
